# hydrolase activity, acting on carbon-nitrogen (but not peptide) bonds, in linear amides

Organism: Canis lupus familiaris
Source: Gene Ontology annotations
Aspect: molecular function
Evidence codes: IBA biological aspect of ancestor; IEA electronic annotation

Catalysis of the hydrolysis of any non-peptide carbon-nitrogen bond in a linear amide.

Genes annotated directly (2):
- ASPA (aspartoacylase): enables, IEA; IBA
- PM20D1 (peptidase M20 domain containing 1): enables, IBA; IEA

Genes annotated directly: enables, IEA (7):
- BTD (biotinidase)
- PIGL (phosphatidylinositol glycan anchor biosynthesis class L)
- UPB1 (beta-ureidopropionase 1)
- NTAQ1 (N-terminal glutamine amidase 1)
- NIT1 (nitrilase 1)
- NIT2 (nitrilase family member 2)
- VNN1 (vanin 1)

Further genes annotated to more specific terms (45):
- A0A8I3MLY9
- AADAC (arylacetamide deacetylase)
- ABHD14A (abhydrolase domain containing 14A)
- ACER1 (alkaline ceramidase 1)
- ACER2 (alkaline ceramidase 2)
- ACER3 (alkaline ceramidase 3)
- AFMID (arylformamidase)
- AGA (aspartylglucosaminidase)
- AMDHD2 (amidohydrolase domain containing 2)
- ASAH1 (N-acylsphingosine amidohydrolase 1)
- ASAH2 (N-acylsphingosine amidohydrolase 2)
- ASPG (asparaginase)
- ASRGL1 (asparaginase and isoaspartyl peptidase 1)
- CAD (carbamoyl-phosphate synthetase 2, aspartate transcarbamylase, and dihydroorotase)
- CAT (catalase)
- CTPS1 (CTP synthase 1)
- FAAH (fatty acid amide hydrolase)
- GLS (glutaminase)
- GLS2 (glutaminase 2)
- HDAC1 (histone deacetylase 1)
- HDAC11 (histone deacetylase 11)
- HDAC2 (histone deacetylase 2)
- HDAC3 (histone deacetylase 3)
- HDAC4 (histone deacetylase 4)
- HDAC5 (histone deacetylase 5)
- HDAC6 (histone deacetylase 6)
- HDAC7 (histone deacetylase 7)
- HDAC8 (histone deacetylase 8)
- HDAC9 (histone deacetylase 9)
- HINT2 (histidine triad nucleotide binding protein 2)
- LOC475367 (fatty acid amide hydrolase)
- NADSYN1 (NAD synthetase 1)
- NDST2 (N-deacetylase and N-sulfotransferase 2)
- NDST4 (N-deacetylase and N-sulfotransferase 4)
- NGLY1 (N-glycanase 1)
- NTAN1 (N-terminal asparagine amidase)
- PARK7 (Parkinsonism associated deglycase)
- PDF (peptide deformylase, mitochondrial)
- PGLYRP1 (peptidoglycan recognition protein 1)
- PGLYRP2 (peptidoglycan recognition protein 2)
- QRSL1 (glutaminyl-tRNA amidotransferase subunit QRSL1)
- SIRT2 (sirtuin 2)
- SIRT4 (sirtuin 4)
- SIRT5 (sirtuin 5)
- TGM2 (transglutaminase 2)

Identifier: GO:0016811
Parent terms: is a hydrolase activity, acting on carbon-nitrogen (but not peptide) bonds
Child terms with annotated genes: peptide-N4-(N-acetyl-beta-glucosaminyl)asparagine amidase activity (1); N-acetylglucosaminylphosphatidylinositol deacetylase activity (1); beta-ureidopropionase activity (1); N4-(beta-N-acetylglucosaminyl)-L-asparaginase activity (1); amidase activity (4); aminoacylase activity (3); arylformamidase activity (1); glutaminase activity (5); N-acetylglucosamine-6-phosphate deacetylase activity (1); N-acetylmuramoyl-L-alanine amidase activity (2); N-acylsphingosine amidohydrolase activity (5); fatty acid amide hydrolase activity (3); pantetheine hydrolase activity (2); aspartoacylase activity (1); protein-malonyllysine demalonylase activity (1); protein deglycase activity (1); peptide deformylase activity (1); tubulin deacetylase activity (2); adenosine 5'-monophosphoramidase activity (1); arylalkyl acylamidase activity (1); biotinidase activity (1); N-acetylglucosamine deacetylase activity (2); omega-amidase activity (1); protein-glutamine glutaminase activity (1); lipoamidase activity (1); protein-N-terminal glutamine amidohydrolase activity (1); deaminated glutathione amidase activity (1); histone deacetylase activity, hydrolytic mechanism (9); protein decrotonylase activity (4); protein de-2-hydroxyisobutyrylase activity (2); protein asparagine deamidase activity (3)
